# HOXC4 (homeobox C4)

Organism: Homo sapiens
Source: DoRothEA, low-confidence levels D and E
Confidence scale: A (highest, curated) to E (lowest, predicted from motifs or co-expression)

Confidence E, positive mode of regulation (70):
SERPINA5, ZNF362, PPP2R5D, HOXB2, SCARA5, HOXB3, CD248, CXCL14, HOXC9, ZC3H12B, SLC17A7, PRR5L, COLEC12, OBSL1, MXRA8, EHBP1L1, HOXD8, NUMA1, MFAP5, EPHB6, LAMB2, HOXA5, CERCAM, BNC2, TRO,
CARNS1, EMX2, TSHZ2, DNM1, RUNX1T1, ADAMTS10, ADAM33, AHNAK2, TBX18, STARD9, FGL2, IGFBP6, HOXA10, COL16A1, GARNL3, TRERF1, FAXDC2, AGBL5, TULP3, OAZ2, ZMYM3, GNL1, CILP, CAMK2G, ANKRD6,
PLCD4, SLAMF6, MN1, SOX13, DCLK1, KIAA1755, SNCG, SNTB2, ASB12, SLIT3, DTX3, HOXC10, FBXO17, BOC, HOXC8, HOXC6, OLFML2B, PHF19, PLEKHG4, CALHM2
